# 5HT2 type receptor mediated signaling pathway

Organism: Homo sapiens
Source: PANTHER Pathway, Enrichment Map gene sets

Genes (41):
- GNA11 (G protein subunit alpha 11)
- PRKCI (protein kinase C iota)
- GNB1 (G protein subunit beta 1)
- PLCG1 (phospholipase C gamma 1)
- PRKCA (protein kinase C alpha)
- HTR2A (5-hydroxytryptamine receptor 2A)
- GNB3 (G protein subunit beta 3)
- PLCB3 (phospholipase C beta 3)
- GNG11 (G protein subunit gamma 11)
- GNB4 (G protein subunit beta 4)
- GNAQ (G protein subunit alpha q)
- GNA14 (G protein subunit alpha 14)
- PRKCH (protein kinase C eta)
- GNG4 (G protein subunit gamma 4)
- PLCD4 (phospholipase C delta 4)
- PLCZ1 (phospholipase C zeta 1)
- PRKCZ (protein kinase C zeta)
- PRKCB (protein kinase C beta)
- PLCB1 (phospholipase C beta 1)
- PRKCG (protein kinase C gamma)
- PLCL1 (phospholipase C like 1 (inactive))
- PRKCD (protein kinase C delta)
- PLCD1 (phospholipase C delta 1)
- GNG8 (G protein subunit gamma 8)
- HTR2C (5-hydroxytryptamine receptor 2C)
- GNGT2 (G protein subunit gamma transducin 2)
- GNG12 (G protein subunit gamma 12)
- PLCB2 (phospholipase C beta 2)
- PLCG2 (phospholipase C gamma 2)
- GNG2 (G protein subunit gamma 2)
- GNG3 (G protein subunit gamma 3)
- PRKCQ (protein kinase C theta)
- GNG5 (G protein subunit gamma 5)
- PRKCE (protein kinase C epsilon)
- HTR2B (5-hydroxytryptamine receptor 2B)
- GNG7 (G protein subunit gamma 7)
- GNB2 (G protein subunit beta 2)
- PLCE1 (phospholipase C epsilon 1)
- GNG10 (G protein subunit gamma 10)
- PLCB4 (phospholipase C beta 4)
- GNB5 (G protein subunit beta 5)

Identifier: P04374
